Organism: Mus musculus
Source: TFLink, small- and large-scale evidence (part 1 of 2)

Targets (5370):
1500011B03Rik, 1700001O22Rik, 1700010I14Rik, 1700056E22Rik, 1810010H24Rik, 1810062G17Rik, 2010109A12Rik, 2210016L21Rik, 2310022A10Rik, 2310033P09Rik, 2310057M21Rik, 3110001I22Rik, 3110070M22Rik, 4833439L19Rik, 4930524J08Rik, 4933424G06Rik, 4933430I17Rik, 6430548M08Rik, 6820408C15Rik, 9430015G10Rik, 9530068E07Rik, A330017A19Rik, A730061H03Rik, A830005F24Rik, A830031A19Rik,
A930002H24Rik, A930004D18Rik, AA474408, Aaas, Aacs, Aamdc, Aamp, Aars2, Aasdh, Aasdhppt, Abca1, Abca17, Abca3, Abca6, Abca7, Abcb10, Abcb7, Abcb9, Abcc4, Abcd1, Abcd2, Abce1, Abcf2, Abcf3, Abcg2,
Abhd10, Abhd12, Abhd17a, Abhd17b, Abhd17c, Abhd18, Abhd2, Abhd6, Abhd8, Abi1, Abitram, Abraxas1, Abtb1, Abtb2, Acaa1a, Acaa2, Acad12, Acad8, Acadl, Acadm, Acap1, Acap3, Acat2, Acbd4, Acbd5,
Acbd7, Accs, Acin1, Ackr3, Acly, Acmsd, Aco2, Acot1, Acot13, Acot2, Acot3, Acot8, Acox1, Acsf2, Acsl1, Acsl4, Acss1, Actb, Actg1, Actg2, Actl6a, Actn1, Actn2, Actn3, Actn4,
Actr1b, Actr3, Actrt3, Acvr1b, Acy1, Ada, Adam10, Adam15, Adam17, Adamts10, Adamts6, Adamts7, Adap1, Adap2, Adar, Adat1, Adck2, Adck5, Adcy7, Add1, Add3, Adgre1, Adgre5, Adgrg1, Adgrl1,
Adgrl2, Adgrl3, Adi1, Adipor1, Adnp, Adnp2, Adpgk, Adra1d, Adss2, Aebp2, Afap1, Aff1, Afg1l, Afg2a, Afmid, Aftph, Agap1, Agfg1, Agfg2, Agk, Agpat1, Agpat3, Agtpbp1, Ahctf1, Ahcyl1,
Ahcyl2, Ahdc1, Ahi1, Ahsa1, Aifm1, Aim2, Aimp1, Aimp2, Aip, Airim, Ajm1, Ajuba, Ak1, Ak2, Ak5, Ak6, Ak8, Akap11, Akap13, Akap8, Akip1, Akirin1, Akirin2, Akna, Akr7a5,
Akt1s1, Akt2, Aktip, Alad, Alcam, Aldh16a1, Aldh18a1, Aldh1l2, Aldh3a2, Aldh4a1, Aldh6a1, Aldh7a1, Alg10, Alg11, Alg14, Alg3, Alg5, Alg6, Alg9, Alkbh1, Alkbh2, Alkbh4, Alkbh6, Alkbh7, Alms1,
Alox5ap, Alyref, Amacr, Ambra1, Amd1, Amer1, Amn1, Amotl2, Ampd2, Ampd3, Amz1, Amz2, Anapc10, Anapc11, Anapc13, Anapc16, Anapc4, Anapc5, Ang, Angel1, Angptl4, Ank3, Ankhd1, Ankmy2, Ankra2,
Ankrd13c, Ankrd13d, Ankrd16, Ankrd37, Ankrd39, Ankrd40, Ankrd50, Ankrd63, Anks3, Anln, Ano10, Ano8, Anp32a, Anp32e, Antkmt, Anxa11, Anxa5, Anxa6, Ap1ar, Ap1g1, Ap1m1, Ap1s1, Ap1s3, Ap2a1, Ap2b1,
Ap3d1, Ap3m1, Ap3m2, Ap4b1, Ap4m1, Ap4s1, Ap5s1, Ap5z1, Apaf1, Apbb2, Apbb3, Apc, Apeh, Apex1, Apex2, Aph1a, Aph1b, Aph1c, Apip, Aplp2, Apobec3, Apobr, Aptx, Aqp1, Aqp3,
Arap1, Arc, Arf1, Arf4, Arf6, Arfgap1, Arfgef1, Arfip2, Arhgap1, Arhgap11a, Arhgap12, Arhgap15, Arhgap23, Arhgap24, Arhgap25, Arhgap26, Arhgap30, Arhgap35, Arhgap45, Arhgap6, Arhgap9, Arhgdib, Arhgef1, Arhgef10, Arhgef12,
Arhgef19, Arid1a, Arid1b, Arid3a, Arid3b, Arid3c, Arid4a, Arid5b, Arih1, Arih2, Arl1, Arl13b, Arl14ep, Arl15, Arl16, Arl2, Arl3, Arl4d, Arl5b, Arl6, Arl6ip1, Arl6ip6, Arl8a, Arl8b, Armc1,
Armc10, Armc8, Armcx5, Armh1, Armh3, Arnt, Arpc3, Arpc4, Arpc5, Arpc5l, Arrb1, Arrb2, Arrdc1, Arrdc3, Arsa, Arsk, Asah1, Asap3, Asb1, Asb13, Asb15, Asb3, Asb6, Asb7, Asb8,
Ascc1, Ascc2, Ascc3, Asf1a, Asf1b, Ash1l, Asl, Asph, Aspm, Asrgl1, Aste1, Asxl1, Atad2, Atad2b, Atat1, Atf2, Atf5, Atf6b, Atg101, Atg14, Atg16l1, Atg2a, Atg2b, Atg3, Atg4b,
Atg5, Atg7, Atm, Atn1, Atosa, Atosb, Atp13a1, Atp1a1, Atp1b1, Atp2c1, Atp5f1d, Atp5if1, Atp5mc1, Atp5mc2, Atp5mc3, Atp5mg, Atp5mk, Atp5pd, Atp5pf, Atp6v0a1, Atp6v0a2, Atp6v0b, Atp6v0c, Atp6v1a, Atp6v1b2,
Atp6v1c1, Atp6v1f, Atp6v1g2, Atp6v1h, Atp7a, Atp7b, Atp8a1, Atp8b4, Atp8b5, Atp9b, Atpaf2, Atpsckmt, Atrn, Atxn1, Atxn1l, Atxn2, Atxn2l, Atxn3, Atxn7, Atxn7l1, Atxn7l2, Atxn7l3b, AU040320, Aup1, Aurka,
Aven, Avl9, Avpi1, Axdnd1, Axin1, Axin2, Axl, Azi2, Azin1, B3galnt1, B3galnt2, B3gnt8, B430305J03Rik, B4galt1, B4galt3, B4galt5, B9d2, Bacc1, Bad, Bag1, Bag4, Bag6, Bahcc1, Bahd1, Banf1,
Bank1, Banp, Bap1, Bard1, Barhl1, Bax, Baz1a, Baz2a, Baz2b, Bbof1, Bbs9, Bbx, BC025920, BC035044, BC049762, BC051142, Bcap31, Bcar1, Bcar3, Bcat2, Bccip, Bcdin3d, Bckdhb, Bcl10, Bcl11a,
Bcl2a1b, Bcl2a1d, Bcl2l1, Bcl2l11, Bcl3, Bcl6b, Bcl7a, Bcl7c, Bcl9, Bcl9l, Bclaf1, Bcor, Bcorl1, Bend5, Bfar, Bfsp2, Bhlhb9, Bhlhe40, Bicd2, Bicdl1, Bicdl2, Bid, Bin2, Birc2, Birc3,
Birc6, Bivm, Blcap, Blmh, Blnk, Bltp3b, Blvrb, Bmal1, Bmp2k, Bmp8a, Bmpr2, Bms1, Bnc2, Bnip1, Bnip2, Bnip3, Bod1l, Bola1, Bola2, Bop1, Borcs6, Borcs8, Bpnt2, Braf, Brat1,
Brca1, Brca2, Brcc3, Brd2, Brd4, Brdt, Brip1, Brk1, Brme1, Brms1l, Brox, Brpf1, Brpf3, Brwd1, Bsdc1, Bsg, Btaf1, Btbd19, Btbd2, Btbd7, Btg1, Btrc, Bub1, Bub1b, Bub3,
Bud13, Bud23, Bud31, Bzw1, Bzw2, C1galt1c1, C1qtnf1, C2cd2, C2cd2l, C2cd3, C2cd5, C8g, Ca9, Cab39l, Cabcoco1, Cables2, Cabyr, Cacna1h, Cacnb3, Cacng7, Cactin, Cacul1, Cacybp, Cage1, Calm1,
Calm2, Calm3, Calr, Camk1d, Camk2b, Camk2d, Camkk1, Camkk2, Camkmt, Camsap1, Camta1, Cand1, Cand2, Canx, Cap1, Capn1, Capn10, Capn5, Caprin1, Caps2, Capzb, Card11, Card19, Card6, Carf,
Carm1, Carmil1, Carmil3, Casc3, Casd1, Cask, Casp3, Casp7, Casp8, Casp8ap2, Cass4, Castor2, Casz1, Catsper2, Catspere2, Catsperg1, Cavin4, Cbarp, Cbfa2t2, Cbfb, Cbl, Cblb, Cbr1, Cbx1, Cbx4,
Cbx5, Cbx8, Cc2d1a, Cc2d1b, Ccar1, Ccar2, Ccdc102a, Ccdc112, Ccdc12, Ccdc124, Ccdc126, Ccdc127, Ccdc134, Ccdc137, Ccdc14, Ccdc141, Ccdc163, Ccdc171, Ccdc174, Ccdc18, Ccdc186, Ccdc191, Ccdc25, Ccdc28b, Ccdc40,
Ccdc47, Ccdc50, Ccdc51, Ccdc59, Ccdc61, Ccdc66, Ccdc71, Ccdc71l, Ccdc73, Ccdc77, Ccdc80, Ccdc85b, Ccdc88a, Ccdc9, Ccdc92, Ccl25, Ccl27a, Ccm2, Ccnb1, Ccnc, Ccnd2, Ccnd3, Ccndbp1, Ccne1, Ccng2,
Ccnh, Ccni, Ccnk, Ccnl1, Ccnl2, Ccno, Ccnt2, Ccnyl1, Ccpg1, Ccr10, Ccr5, Ccr6, Ccrl2, Ccsap, Cct3, Cct5, Cct6b, Cct7, Cct8, Cd151, Cd1d1, Cd2, Cd22, Cd274, Cd276,
Cd2bp2, Cd300lb, Cd300lf, Cd320, Cd37, Cd47, Cd52, Cd55, Cd63, Cd74, Cd79a, Cd79b, Cd82, Cd99l2, Cdadc1, Cdan1, Cdc20, Cdc23, Cdc25a, Cdc26, Cdc27, Cdc37l1, Cdc40, Cdc42, Cdc42bpg,
Cdc42ep2, Cdc42se1, Cdc42se2, Cdc50a, Cdc5l, Cdca2, Cdca3, Cdca5, Cdca7, Cdca8, Cdh24, Cdin1, Cdip1, Cdipt, Cdiptos, Cdk1, Cdk11b, Cdk12, Cdk17, Cdk19, Cdk2, Cdk2ap1, Cdk2ap2, Cdk4, Cdk5,
Cdk6, Cdk7, Cdk8, Cdk9, Cdkl1, Cdkl5, Cdkn1a, Cdkn2a, Cdkn2b, Cdkn3, Cdnf, Cdr2, Cds1, Cds2, Cdt1, Cdv3, Ceacam19, Cebpa, Cebpz, Celf2, Cenatac, Cenpa, Cenpe, Cenpf, Cenpi,
Cenpl, Cenpp, Cenpu, Cenpx, Cep104, Cep112, Cep120, Cep152, Cep162, Cep19, Cep290, Cep295, Cep350, Cep41, Cep55, Cep57, Cep63, Cep68, Cep70, Cep85, Cep89, Cep95, Cers5, Cers6, Cert1,
Cetn2, Cfap184, Cfap20, Cfap299, Cfap36, Cfap53, Cfap54, Cfap74, Cfap97, Cfl1, Cfp, Cgas, Cggbp1, Chac2, Chaf1b, Chd2, Chd8, Chd9, Chek1, Chfr, Chid1, Chka, Chkb, Chmp3, Chmp4b,
Chmp5, Chmp6, Chmp7, Chordc1, Chp1, Chpf, Chrm5, Chst1, Chst10, Chst12, Chst3, Chsy1, Chtf18, Chtf8, Chtop, Churc1, Ciao1, Ciao2a, Ciao2b, Cib1, Cic, Cilk1, Cinp, Cipc, Cirbp,
Cisd2, Cish, Cit, Cited1, Cited2, Ckap2l, Ckap5, Ckmt1, Cks2, Clasp1, Clasrp, Clcc1, Clcf1, Clcn2, Clcn3, Clcn5, Cldn12, Cldn34c1, Cldnd1, Clec12a, Clec16a, Clec2d, Clec2i, Clic1, Clic4,
Clk3, Clk4, Cln3, Cln6, Clns1a, Clp1, Clpb, Clpp, Clptm1l, Clta, Cltc, Cluh, Clybl, Cmas, Cmc4, Cmklr1, Cmpk2, Cmtm6, Cmtm7, Cmtr1, Cmtr2, Cnbd2, Cnbp, Cnih1, Cnih3,
Cnih4, Cnksr3, Cnn3, Cnnm2, Cnnm3, Cnot1, Cnot10, Cnot12, Cnot2, Cnot3, Cnot4, Cnot8, Cnot9, Cnp, Cnppd1, Cnpy4, Cnr2, Cntln, Cntnap1, Cntrl, Cntrob, Coa5, Coa6, Coa7, Coasy,
Cobll1, Cog1, Cog2, Cog3, Cog5, Cog6, Cog8, Coil, Col11a2, Col12a1, Col28a1, Col4a5, Col6a2, Colgalt1, Colq, Commd1, Commd2, Comt, Cop1, Copb1, Cope, Copg1, Copg2, Cops2, Cops4,
Cops6, Cops7a, Cops7b, Cops8, Copz1, Coq3, Coq6, Coq8a, Coq8b, Coro1a, Coro1b, Coro2b, Coro6, Cotl1, Cox14, Cox17, Cox18, Cox19, Cox5a, Cox6a1, Cox6b2, Cox6c, Cox7a2, Cox7a2l, Cox7c,
Cpap, Cplane1, Cplane2, Cpped1, Cpsf1, Cpsf3, Cpsf4, Cpsf6, Cpsf7, Cpt1c, Cpt2, Crabp2, Crbn, Crcp, Creb1, Creb3, Creb3l2, Creb5, Crebl2, Crebrf, Crebzf, Creld1, Crem, Crip1, Crip2,
Cript, Crk, Crlf2, Crlf3, Crnkl1, Crocc, Crtc3, Cry2, Crybg1, Crygn, Cryl1, Cryzl1, Cs, Csdc2, Csf1, Csk, Csnk1a1, Csnk1e, Csnk1g2, Csnk1g3, Csnk2a1, Csnk2a2, Cspg4b, Cspp1, Csrp1,
Csrp2, Cst3, Cstb, Cstf2t, Cstf3, Ctbp1, Ctc1, Ctdnep1, Ctdp1, Ctdsp2, Ctdspl, Ctdspl2, Ctnnb1, Ctnnbip1, Ctnnd1, Ctsa, Ctsb, Ctsc, Ctsh, Cttn, Ctu1, Cuedc2, Cul2, Cul3, Cul5,
Cux1, Cwc22, Cwf19l1, Cwf19l2, Cx3cl1, Cxcl1, Cxcr4, Cxcr5, Cyb561d1, Cyb561d2, Cyb5d1, Cyb5d2, Cyb5r4, Cyfip1, Cyhr1, Cyp4b1, Cyp4f13, Cyp4v3, Cyp51, Cyth1, Cyth2, Cyth3, Cytip, Czib, D17H6S53E,
D2hgdh, D5Ertd579e, Dab2ip, Dag1, Daglb, Dalrd3, Dap3, Dapk2, Dapk3, Dars1, Dars2, Daxx, Dazap1, Dbi, Dbnl, Dcaf1, Dcaf10, Dcaf11, Dcaf12, Dcaf13, Dcaf15, Dcaf17, Dcaf7, Dcaf8, Dcakd,
Dcbld1, Dck, Dclre1b, Dcp1a, Dcp1b, Dcph1, Dcps, Dcst1, Dctn5, Dctn6, Dctpp1, Dcun1d3, Dcun1d4, Dda1, Ddb2, Ddhd1, Ddias, Ddit3, Ddit4, Ddn, Ddost, Ddr1, Ddr2, Ddrgk1, Ddt,
Ddx10, Ddx17, Ddx19a, Ddx24, Ddx27, Ddx39b, Ddx41, Ddx42, Ddx49, Ddx50, Ddx52, Ddx54, Ddx55, Decr1, Dedd, Dele1, Dennd10, Dennd2c, Dennd2d, Dennd3, Dennd4a, Dennd4b, Dennd4c, Denr, Depdc5,
Derl1, Derl3, Derpc, Desi1, Desi2, Dexi, Dffa, Dffb, Dgat1, Dgat2, Dgcr2, Dgkd, Dgkq, Dhcr7, Dhdds, Dhodh, Dhrs11, Dhrs3, Dhrs4, Dhrs7, Dhx34, Dhx35, Dhx36, Dhx38, Dhx9,
Diablo, Diaph1, Diaph2, Dido1, Dip2a, Dipk1a, Dipk2a, Diras2, Dis3, Disp2, Dkc1, Dlg1, Dlg3, Dll1, Dlx5, Dmac2l, Dmrt1, Dmxl1, Dnaaf2, Dnaaf5, Dnah1, Dnah17, Dnah6, Dnah7a, Dnai1,
Dnai2, Dnai4, Dnaja1, Dnaja4, Dnajb1, Dnajb12, Dnajb4, Dnajb5, Dnajb9, Dnajc1, Dnajc10, Dnajc12, Dnajc13, Dnajc14, Dnajc16, Dnajc17, Dnajc2, Dnajc24, Dnajc25, Dnajc30, Dnajc4, Dnajc5, Dnajc7, Dnajc8, Dnajc9,
Dnal4, Dnase2a, Dnhd1, Dnm1l, Dnmbp, Dnmt1, Dnmt3a, Dnpep, Dnph1, Dnttip2, Dock10, Dock11, Dock2, Dock4, Dock7, Dolk, Dolpp1, Dop1b, Dot1l, Dpagt1, Dpcd, Dpep2, Dpf1, Dph1, Dph3,
Dph6, Dpm1, Dpp8, Dpy19l1, Dpy30, Dpysl2, Dram1, Drc10, Drc8, Drosha, Dstyk, Dtd1, Dtl, Dtwd1, Dtwd2, Dtx3, Dtx3l, Dtx4, Dtymk, Dus2, Dus3l, Dusp10, Dusp12, Dusp14, Dusp16,
Dusp18, Dusp2, Dusp23, Dusp3, Dusp5, Dusp7, Dut, Dux, Duxbl1, Dvl2, Dync1i2, Dync1li1, Dync2h1, Dynll1, Dynll2, Dynlrb1, Dynlt1, Dynlt2b, Dynlt4, Dyrk1a, Dyrk1b, Dyrk2, E030030I06Rik, E2f1, E2f2,
E2f3, E2f8, Eaf1, Eapp, Ears2, Ebi3, Ece2, Ech1, Echdc1, Echdc3, Echs1, Eci2, Ecpas, Edc3, Edc4, Edem3, Eea1, Eef1a1, Eef1akmt1, Eef1akmt2, Eef1akmt3, Eef1akmt4, Eef2k, Eeig1, Eeig2,
Efcab11, Efcab14, Efcab7, Efcab8, Efhb, Efhc1, Efl1, Efna3, Efnb1, Egln2, Egr1, Egr2, Ehbp1, Ehd3, Ehd4, Eif1, Eif1a, Eif2a, Eif2ak1, Eif2ak3, Eif2ak4, Eif2b1, Eif2b2, Eif2b3, Eif2b4,
Eif2s3y, Eif3c, Eif3f, Eif3h, Eif3i, Eif3k, Eif3m, Eif4a1, Eif4a2, Eif4ebp2, Eif4g1, Eif4h, Eif5, Eif5a, Eif6, Elac2, Elavl1, Elavl2, Elf1, Elf3, Elf4, Elk4, Ell3, Elmod2, Eloa,
Elof1, Elovl1, Elovl5, Elp1, Elp3, Elp4, Elp5, Emc1, Emc2, Emc3, Emc6, Emc7, Emc9, Eme1, Emg1, Emilin1, Eml1, Eml3, Eml4, Emsy, Emx2, Enc1, Engase, Enkd1, Enkur,
Enoph1, Ensa, Entpd1, Entpd6, Eny2, Ep300, Ep400, Epas1, Epb41, Epb41l1, Epc1, Epg5, Ephb3, Ephb4, Ephx1, Epm2aip1, Epn1, Epo, Eprs1, Eps15, Eps15l1, Eps8, Eps8l1, Ercc1, Ercc2,
Ercc5, Ercc6l, Ercc8, Eri1, Eri2, Eri3, Erich1, Erlec1, Erlin1, Erlin2, Ermap, Ern1, Ero1b, Erp29, Esco2, Esf1, Espn, Esrra, Esyt1, Esyt2, Etfbkmt, Etfdh, Etl4, Ets2, Etv1,
Etv3, Etv6, Eva1b, Evi2a, Evl, Exd1, Exd2, Exo1, Exo5, Exoc1, Exoc2, Exoc3, Exoc4, Exoc7, Exosc10, Exosc3, Exosc8, Exosc9, Extl2, F8, F8a, Faap20, Fabp7, Fadd, Fads2,
Faf1, Faf2, Fahd1, Faim, Fam111a, Fam117a, Fam117b, Fam120b, Fam120c, Fam13a, Fam151b, Fam161a, Fam161b, Fam168a, Fam169b, Fam174c, Fam185a, Fam20a, Fam20b, Fam216a, Fam219a, Fam219b, Fam221a, Fam222a, Fam222b,
Fam227b, Fam229b, Fam3c, Fam43a, Fam53c, Fam76a, Fam76b, Fam78a, Fam90a1b, Fam91a1, Fam98b, Fam98c, Fan1, Fancb, Fancc, Fancd2, Fance, Fancg, Far1, Farsa, Farsb, Fastk, Fat1, Fbf1, Fbh1,
Fbrsl1, Fbxl13, Fbxl19, Fbxl20, Fbxl3, Fbxl6, Fbxl9, Fbxo2, Fbxo21, Fbxo22, Fbxo24, Fbxo3, Fbxo32, Fbxo33, Fbxo36, Fbxo44, Fbxo47, Fbxo48, Fbxo5, Fbxo6, Fbxo7, Fbxo9, Fbxw10, Fbxw5, Fbxw7,
Fcf1, Fcho1, Fchsd1, Fchsd2, Fcmr, Fcor, Fcrla, Fdxacb1, Fdxr, Fem1a, Fem1b, Fem1c, Fer1l4, Ferry3, Fes, Fetub, Fgd3, Fgf20, Fgf9, Fgfr1op2, Fgr, Fh1, Fhip1b, Fip1l1, Fitm2,
Fiz1, Fkbp10, Fkbp1a, Fkbp5, Fkbpl, Fktn, Flcn, Flvcr1, Flywch1, Fmc1, Fmn1, Fmo5, Fnbp4, Fndc11, Fndc3a, Fndc7, Fnip2, Fntb, Focad, Folr1, Fos, Fosl2, Foxc2, Foxj1, Foxj3,
Foxo1, Foxo4, Foxp1, Foxp4, Fpgs, Frat2, Frg1, Frg2f1, Frmd4a, Frmd5, Frmd6, Frs3, Fryl, Fst, Ftl1, Fto, Fubp1, Fubp3, Fuca1, Fundc1, Fundc2, Fut10, Fut7, Fut8, Fxr2,
Fxyd1, Fxyd3, Fyn, Fzd2, Fzd4, Fzd7, Fzr1, G3bp1, G3bp2, G430095P16Rik, G6pc3, Gaa, Gab3, Gabarap, Gabarapl1, Gabbr1, Gabpa, Gabpb1, Gabpb2, Gadd45b, Gadd45g, Galc, Galk1, Galk2, Galm,
Galr3, Gamt, Gan, Ganab, Gap43, Gapdh, Gapvd1, Gar1, Gas1, Gas2, Gask1b, Gatad2a, Gatad2b, Gatb, Gatc, Gatd1, Gatm, Gbe1, Gbf1, Gbp6, Gbp8, Gbp9, Gca, Gcat, Gcc1,
Gcc2, Gch1, Gcsh, Gdap2, Gde1, Gdf11, Gdf9, Gdi1, Gdi2, Gdpd1, Gdpd2, Gdpd5, Gem, Gemin7, Gemin8, Gen1, Get1, Get4, Gfm1, Gfm2, Gfod1, Gfpt1, Gfus, Gga2, Gga3,
Ggact, Ggct, Ggn, Ggnbp1, Ggnbp2, Ggt7, Ggta1, Ghitm, Ghr, Gid4, Gid8, Gimap1, Gimap6, Gin1, Gins1, Gins2, Gins3, Gins4, Gipc1, Git1, Gk, Gla, Glcci1, Glce, Glg1,
Gli1, Glipr1, Glmn, Glrx3, Gls, Gls2, Gltp, Glul, Glyr1, Gm10549, Gm10642, Gm10644, Gm10699, Gm10715, Gm10717, Gm10718, Gm10719, Gm10720, Gm10722, Gm10762, Gm10964, Gm11168, Gm11175, Gm16253, Gm17535,
Gm17606, Gm20390, Gm20449, Gm20458, Gm20518, Gm21738, Gm21974, Gm21992, Gm26920, Gm26938, Gm27029, Gm28041, Gm28042, Gm28043, Gm28557, Gm28778, Gm29094, Gm29394, Gm29427, Gm29609, Gm2a, Gm42957, Gm43302, Gm43552, Gm43720,
Gm49948, Gm5113, Gm5134, Gm5431, Gm5447, Gm5464, Gm5617, Gm7008, Gm8369, Gm9817, Gmfb, Gmfg, Gmps, Gna11, Gnai2, Gnb2, Gnb3, Gnb4, Gne, Gng11, Gng5, Gng7, Gnl1, Gnl2, Gnl3,
Gnl3l, Golga1, Golga5, Golga7, Golph3l, Gopc, Gorab, Gosr1, Gpat3, Gpatch1, Gpatch11, Gpatch3, Gpatch8, Gpc2, Gpc6, Gpd2, Gphn, Gphr, Gpm6b, Gpn1, Gpn2, Gpn3, Gpr108, Gpr137, Gpr137c,
Gpr151, Gpr157, Gpr174, Gpr176, Gpr19, Gprasp1, Gprc5a, Gprc5c, Gpx1, Gpx4, Gramd1a, Gramd1b, Gramd4, Grb2, Grhpr, Grin1, Gripap1, Grk4, Grk6, Grn, Grpel2, Gsdmd, Gse1, Gsk3a, Gsk3b,
Gskip, Gss, Gsto1, Gsto2, Gstz1, Gtf2a1, Gtf2a1l, Gtf2b, Gtf2e1, Gtf2f1, Gtf2h1, Gtf2h2, Gtf2h3, Gtf2h4, Gtf2h5, Gtf2i, Gtf3a, Gtf3c1, Gtf3c2, Gtpbp1, Gtpbp3, Gtpbp4, Gtpbp6, Gtpbp8, Gtse1,
Gucd1, Guf1, Guk1, Gxylt1, Gys1, H1f2, H2-D1, H2-DMb2, H2-Eb2, H2-K1, H2-Q4, H2-T24, H2ac11, H2ac13, H2ac20, H2ac22, H2ac23, H2ac25, H2ac4, H2ac6, H2ac7, H2ac8, H2ax, H2az1, H2az2,
H2bc21, H2bc22, H3-3a, H3c1, H4c1, Habp4, Hacd2, Hace1, Hadh, Hadha, Hadhb, Hagh, Hap1, Hars1, Hars2, Hat1, Haus2, Haus3, Haus4, Haus6, Haus7, Haus8, Hbp1, Hbs1l, Hccs,
Hdac10, Hdac4, Hdac5, Hdac6, Hdac7, Hdac8, Hdc, Hddc2, Hddc3, Hdgf, Hdhd3, Hdhd5, Hdlbp, Heatr5a, Heatr5b, Heca, Hectd3, Heg1, Helb, Hemgn, Hemk1, Herc2, Herc4, Herpud1, Herpud2,
Hes1, Hexd, Hexim1, Hexim2, Hfe, Hgh1, Hgs, Hhex, Hibadh, Hibch, Hic1, Hic2, Higd2a, Hilpda, Hinfp, Hint2, Hint3, Hip1, Hip1r, Hipk1, Hipk2, Hira, Hirip3, Hist1h2ap, Hivep1,
Hivep3, Hjurp, Hk2, Hlx, Hmbox1, Hmcn2, Hmg20b, Hmgb1, Hmgb2, Hmgcr, Hmgcs1, Hmgn1, Hmgxb4, Hmmr, Hnrnpa0, Hnrnpa2b1, Hnrnpa3, Hnrnpc, Hnrnpdl, Hnrnpf, Hnrnph1, Hnrnph2, Hnrnph3, Hnrnpk, Hnrnpl,
Hnrnpll, Hnrnpr, Hnrnpul2, Homer1, Homer3, Hook1, Hoxa9, Hoxb1, Hoxd3, Hoxd4, Hp1bp3, Hpcal1, Hpf1, Hps1, Hps5, Hrob, Hs2st1, Hs3st1, Hs3st3b1, Hsbp1, Hsd11b2, Hsd17b10, Hsd17b11, Hsd17b12, Hsd17b8,
Hsdl2, Hsf1, Hsp90aa1, Hsp90ab1, Hsp90b1, Hspa12a, Hspa13, Hspa14, Hspa1a, Hspa1l, Hspa2, Hspa4, Hspa5, Hspa8, Hspa9, Hspb1, Hspb6, Hspb8, Hspb9, Hspd1, Hspe1, Hspg2, Htatsf1, Htra2, Hvcn1,
Hycc1, Hykk, Hyls1, Hyou1, Hypk, Iah1, Icam1, Icam5, Ice1, Id3, Idh1, Idh3b, Idh3g, Idi1, Idnk, Ier5, Iffo2, Ifi206, Ifi213, Ifi27, Ifi27l2a, Ifi35, Ifit3, Ifnar1, Ifngr1,
Ifrd1, Ift122, Ift25, Ift27, Ift46, Ift52, Ift56, Ift57, Ift70a1, Ift74, Ift80, Ift88, Igf2bp3, Igkv2-109, Igkv2-112, Igkv4-70, Igkv4-79, Igkv4-80, Igsf5, Igsf8, Ik, Ikzf2, Ikzf4, Il12a, Il18rap,
Il1r1, Il1rap, Il22ra2, Il27ra, Il2rg, Il3ra, Il4, Il4i1, Il4ra, Ildr1, Ilf3, Ilrun, Immp1l, Immp2l, Imp3, Imp4, Impa1, Impa2, Impdh2, Inca1, Ing1, Ing2, Ing4, Inip, Inka1,
Ino80, Ino80b, Ino80c, Ino80d, Ino80e, Inpp1, Inpp4a, Inpp4b, Inpp5a, Inpp5d, Inpp5f, Inpp5k, Insig2, Insr, Ints10, Ints13, Ints3, Ints4, Ints5, Ints6, Ints6l, Ints7, Ints9, Ip6k1, Ip6k2,
Ipcef1, Ipo11, Ipo13, Ipo7, Ipp, Ippk, Iqcc, Iqce, Iqck, Iqsec1, Iqub, Irag1, Irag2, Irak2, Ireb2, Irf1, Irf2, Irf2bp2, Irf2bpl, Irf5, Irf7, Irf8, Irgq, Isca2, Isg20,
Islr, Isoc2a, Isoc2b, Ist1, Isy1, Isyna1, Itga11, Itga2b, Itga7, Itgal, Itgb1, Itgb1bp1, Itgb3, Itgb3bp, Itgb8, Itih5, Itpa, Itpka, Itpr3, Itprid2, Itprip, Itpripl2, Itsn1, Ivns1abp, Izumo4,
Jak1, Jakmip1, Jaml, Jarid2, Jkamp, Jmjd6, Jmjd7, Josd1, Josd2, Jpt1, Jpt2, Junb, Kank2, Kank3, Kansl1, Kansl3, Kat14, Kat2b, Kat6a, Kat6b, Kat7, Kat8, Katnb1, Katnip, Kazald1,
Kbtbd2, Kbtbd3, Kbtbd7, Kbtbd8, Kcnab2, Kcnb1, Kcnc3, Kcnh4, Kcnh6, Kcnip2, Kcnj10, Kcnj2, Kcnk10, Kctd10, Kctd11, Kctd18, Kctd2, Kctd20, Kctd3, Kctd5, Kctd9, Kdelr1, Kdm1a, Kdm1b, Kdm2b,
Kdm3a, Kdm4b, Kdm4c, Kdm5a, Kdm5b, Kdm5c, Kdm5d, Kdm8, Kdsr, Khdc4, Khdrbs1, Khsrp, Kidins220, Kif11, Kif17, Kif1b, Kif1c, Kif20b, Kif21b, Kif22, Kif23, Kif9, Kifbp, Kifc1, Kifc2,
Kifc5b, Klc2, Klc3, Klc4, Klf10, Klf11, Klf13, Klf16, Klf2, Klf3, Klf7, Klhdc10, Klhdc2, Klhdc8b, Klhl11, Klhl15, Klhl18, Klhl20, Klhl21, Klhl26, Klhl28, Klhl7, Klhl8, Klhl9, Kmt2a,
Kmt2b, Kmt2d, Kmt2e, Kmt5a, Kmt5b, Kmt5c, Knop1, Knstrn, Kntc1, Kpna2, Kpna3, Kpna4, Kpnb1, Kptn, Krabd3, Kras, Kremen1, Kri1, Krit1, Krr1, Ksr1, Kxd1, Kyat1, Kynu, L2hgdh,
L3hypdh, L3mbtl3, Lactb, Lamb2, Lamc1, Lamtor1, Lamtor2, Lancl1, Laptm4b, Large1, Large2, Larp1, Larp1b, Larp4, Larp7, Lars1, Lasp1, Lat, Lat2, Lats2, Lax1, Lbh, Lbhd1, Lbr, Lca5,
Lck, Lcmt1, Lcmt2, Lcor, Lcorl, Lcp2, Ldb1, Ldha, Ldhb, Ldlrap1, Lef1, Lefty1, Leprotl1, Letm1, Letm2, Lfng, Lgals2, Lgals8, Lgals9, Lgi4, Lgmn, Lhfpl1, Lhx9, Lias, Lig1,
Lig3, Lig4, Lilra6, Lilrb4a, Lilrb4b, Limd2, Limk2, Lims1, Lin37, Lin52, Lin54, Lin7b, Lins1, Lipe, Litaf, Lix1l, Llgl1, Llgl2, Llph, Lman1, Lman1l, Lman2l, Lmbr1l, Lmbrd1, Lmbrd2,
Lmf1, Lmf2, Lmna, Lmo2, Lmo4, Lmtk2, Lnpep, Lnx2, Lonp2, Lpcat3, Lpp, Lrba, Lrch4, Lrfn4, Lrig1, Lrig2, Lrmda, Lrp10, Lrp11, Lrp12, Lrp6, Lrrc1, Lrrc14, Lrrc23, Lrrc24,
Lrrc27, Lrrc3, Lrrc40, Lrrc42, Lrrc46, Lrrc4c, Lrrc51, Lrrc57, Lrrc75a, Lrrc8a, Lrrc8c, Lrrfip1, Lrrfip2, Lrrn3, Lrsam1, Lrtm2, Lrwd1, Lsg1, Lsm1, Lsm14b, Lsm2, Lsm4, Lsm5, Lsm7, Lsp1,
Ltb, Ltbp1, Ltn1, Luc7l2, Lurap1, Luzp1, Ly6e, Ly6k, Lyl1, Lypla2, Lyrm1, Lyrm7, Lyrm9, Lyst, Lztfl1, Mab21l2, Maco1, Mad1l1, Mad2l1, Mad2l1bp, Maea, Maf, Maf1, Mafa, Maff,
Mafg, Mafk, Mageb3, Magi3, Magoh, Magt1, Mak16, Malsu1, Malt1, Mamdc4, Maml3, Mamstr, Man1c1, Man2b2, Manf, Map1a, Map1lc3a, Map2k1, Map2k4, Map2k6, Map2k7, Map3k11, Map3k12, Map3k14, Map3k3,
Map3k5, Map3k7, Map3k8, Map4, Map4k1, Map4k2, Map7d1, Mapda, Mapk1, Mapk1ip1, Mapk7, Mapk8ip3, Mapk9, Mapkap1, Mapkapk2, Mapkapk3, Mapkbp1, Mapre1, Marchf1, Marchf2, Marchf6, Marcks, Marf1, Mark2, Mark3,
Mark4, Mars2, Maskbp3, Masp1, Mast4, Mastl, Matr3, Mau2, Mavs, Max, Mbd2, Mbd4, Mbd5, Mblac2, Mbnl1, Mbnl2, Mboat7, Mbtd1, Mbtps1, Mcemp1, Mcf2l, Mcl1, Mcm2, Mcm3, Mcm4,
Mcm6, Mcm7, Mcm8, Mcmbp, Mcoln2, Mcph1, Mcrs1, Mctp2, Mcu, Mcur1, Mdc1, Mdga1, Mdn1, Me2, Mea1, Mecom, Mecr, Med11, Med12, Med13, Med13l, Med14, Med17, Med21, Med25,
Med26, Med27, Med29, Med4, Med7, Med9, Mef2a, Mef2c, Mef2d, Megf8, Megf9, Meig1, Meis1, Meis2, Meis3, Men1, Mepce, Mesd, Mesp2, Mest, Metap2, Metrnl, Mettl1, Mettl14, Mettl16,
Mettl17, Mettl18, Mettl21a, Mettl23, Mettl24, Mettl25, Mettl26, Mettl4, Mettl6, Mettl8, Mex3a, Mex3b, Mex3c, Mex3d, Mfng, Mfsd11, Mfsd12, Mga, Mgat1, Mgat2, Mgat4b, Mgat5b, Mgme1, Mia3, Mical1,
Micall1, Micall2, Micos13, Micu1, Mid1, Mid1ip1, Mideas, Midn, Mief1, Mien1, Mier1, Mif4gd, Miga2, Milr1, Mims1, Mims2, Mindy1, Mindy3, Mindy4, Mis18a, Mis18bp1, Mitf, Mki67, Mkks, Mknk2,
Mks1, Mkx, Mlh1, Mllt10, Mlst8, Mlycd, Mmaa, Mmab, Mmachc, Mmadhc, Mmgt1, Mmgt2, Mmp17, Mmut, Mnt, Mob3a, Mob3c, Mocs1, Mocs3, Mogat1, Mon1a, Mon1b, Mon2, Morc2a, Morc3,
Morf4l1, Morf4l2, Morn1, Morn5, Mospd1, Mospd2, Mospd3, Mov10, Mpc1, Mpg, Mphosph6, Mphosph8, Mplkip, Mpnd, Mpp1, Mpp7, Mprip, Mpst, Mpv17l2, Mpz, Mri1, Mrm1, Mrpl10, Mrpl18, Mrpl19

Transcription factor: Pias2 (protein inhibitor of activated STAT 2)
